Organism: Homo sapiens
Source: miEAA, miRWalk GO mature

microRNAs (41):
hsa-let-7b-5p, hsa-let-7e-5p, hsa-miR-101-3p, hsa-miR-103a-3p, hsa-miR-106b-5p, hsa-miR-10a-5p, hsa-miR-10b-5p, hsa-miR-1225-3p, hsa-miR-124-3p, hsa-miR-125a-3p, hsa-miR-1296-5p, hsa-miR-149-5p, hsa-miR-183-5p, hsa-miR-18a-3p, hsa-miR-18a-5p, hsa-miR-192-5p, hsa-miR-215-5p, hsa-miR-221-3p, hsa-miR-24-3p, hsa-miR-25-3p, hsa-miR-26a-5p, hsa-miR-26b-5p, hsa-miR-30c-5p, hsa-miR-30d-5p, hsa-miR-32-5p,
hsa-miR-324-3p, hsa-miR-324-5p, hsa-miR-335-5p, hsa-miR-375-3p, hsa-miR-378a-3p, hsa-miR-423-3p, hsa-miR-484, hsa-miR-652-3p, hsa-miR-7-5p, hsa-miR-708-5p, hsa-miR-744-5p, hsa-miR-877-3p, hsa-miR-92a-3p, hsa-miR-92b-3p, hsa-miR-93-3p, hsa-miR-98-5p

microRNA set: GO0008060 arf gtpase activator activity
